# Multiple endocrine neoplasia type 2B

Organism: Homo sapiens
Source: Orphanet rare diseases and associated genes

A rare form of multiple endocrine neoplasia type 2 (MEN2) syndrome characterized by aggressive medullary thyroid carcinoma in association with other endocrine tumors, notably pheochromocytoma (one or both adrenal glands can be affected). Onset is typically in infancy or childhood and patients often have a typical facies (mucosal neuromas of the lips and tongue, and bumpy lips), ophthalmologic abnormalities (alacrima in infancy, thickened and everted eyelids, mild ptosis, and prominent corneal nerves), skeletal anomalies (marfanoid body habitus, narrow long facies, pes cavus, pectus excavatum, high-arched palate, scoliosis, hyperextensible joints and slipped capital femoral epiphyses), and a generalized ganglioneuromatosis throughout the aerodigestive tract. Chronic constipation, abdominal distension, diarrhea, or megacolon at birth are often the initial manifestations.

Associated genes (1):
- RET (ret proto-oncogene): disease-causing germline mutation(s), PMID:20833330 PMID:20301434

Identifier: ORPHA:247709
Parent terms: is a Multiple endocrine neoplasia type 2; is a Adrenal/paraganglial tumor
